regulation of cell shape
Schizosaccharomyces pombe, Gene Ontology annotations

Any process that modulates the surface configuration of a cell.

Identifier: GO:0008360
Parent terms: is a regulation of cell morphogenesis; is a regulation of biological quality
Child terms with annotated genes: regulation of direction of cell growth (7); establishment or maintenance of cell polarity regulating cell shape (1); regulation of establishment or maintenance of cell polarity regulating cell shape (17)
Aspect: biological process
Evidence codes: IBA biological aspect of ancestor

Genes annotated directly (2):
- tea3 (cell end marker Tea3): involved in, IBA
- tea1 (cell end marker Tea1): involved in, IBA

Further genes annotated to more specific terms (23):
- ppk11 (PAK-like kinase Ppk11)
- ucp3 (GTPase-activating protein Ucp3)
- skb1 (protein arginine N-methyltransferase Skb1)
- cka1 (serine/threonine protein kinase Cka1)
- arf6 (ADP-ribosylation factor-like protein Arf6)
- mor2 (morphogenesis protein Mor2)
- nak1 (PAK-like kinase Nak1)
- syt22 (guanyl-nucleotide exchange factor)
- cdc42 (Rho family GTPase Cdc42)
- sds21 (serine/threonine protein phosphatase PP1 catalytic subunit Sds21)
- rga4 (Rho-type GTPase-activating protein Rga4)
- orb6 (serine/threonine protein kinase Orb6)
- shk1 (PAK-like kinase Shk1)
- kin1 (MARK/PAR-1 kinase Kin1)
- pck2 (protein kinase C Pck2)
- mob2 (protein kinase activator Mob2)
- bgs1 (primary septum and spore wall linear 1,3-beta-glucan synthase catalytic subunit Bgs1)
- rho1 (Rho family GTPase Rho1)
- gef1 (RhoGEF for Cdc42 (Gef1))
- ral2 (Ras1-Scd pathway protein Ral2)
- rgf1 (RhoGEF family guanine nucleotide exchange factor Rgf1)
- pmo25 (mo25 family protein Pmo25)
- ssp1 (calcium/calmodulin-dependent (CaMKK) protein kinase Ssp1)
